# phospholipase C-activating angiotensin-activated signaling pathway

Organism: Rattus norvegicus
Source: Gene Ontology annotations
Aspect: biological process
Evidence codes: IEA electronic annotation; ISO sequence orthology

A phospholipase C-activating G protein-coupled receptor signaling pathway initiated by angiotensin binding to its receptor on the surface of a target cell, and ending with the regulation of a downstream cellular process, e.g. transcription.

Genes annotated directly (4):
- Mas1 (MAS1 proto-oncogene, G protein-coupled receptor): involved in, ISO
- Agtr1a (angiotensin II receptor, type 1a): involved in, ISO
- Agtr1b (angiotensin II receptor, type 1b): involved in, IEA
- Actn2 (actinin alpha 2): involved in, IEA; ISO

Identifier: GO:0086097
Synonyms: angiotensin-mediated signaling pathway via activation of phospholipase C; Gq-coupled angiotensin receptor signaling pathway; phospholipase C-activating angiotensin receptor signaling pathway; PLC-activating angiotensin receptor signaling pathway
Parent terms: is a phospholipase C-activating G protein-coupled receptor signaling pathway; is a angiotensin-activated signaling pathway
